Organism: Mus musculus
Source: Enrichr library Mouse Gene Atlas
Set type: genes expressed above or below average in a tissue or tissue sample
Resource: http://biogps.org/downloads/

Genes (473):
1810009A15Rik, 1810044D09Rik, 2310075M01Rik, 2410137M14Rik, 2510016G02RIK, 2610020C07Rik, 2610035D17Rik, 2810037O22Rik, 2900016J10Rik, 2900017F05Rik, 2900046D03Rik, 2900057C01Rik, 2900064B16Rik, 3010001F23Rik, 3110005L24Rik, 3200001D21Rik, 3222401L13Rik, 4921509J17Rik, 4930402C16Rik, 4930421C12Rik, 4930456A14Rik, 4930507A01Rik, 4930512H18Rik, 4933429O19Rik, 5230400M06Rik,
5430416G10Rik, 5730407I07Rik, 5730575I04Rik, 5930430L01Rik, 6030400A10Rik, 9530025L08Rik, 9630009C16, A130014A01Rik, A330094K24Rik, A530083I20Rik, A930004D18Rik, A930005G22Rik, A930010G16Rik, A930033H14Rik, AA517023, AA986715, Abca4, Abhd2, Abtb2, Acad9, Ccr9, Acsl6, Adipor1, Adora2b, Adra2c,
AF529169, Agbl3, Agpat3, Aipl1, Akr1e1, Aktip, Alg14, Amer1, Anapc10, Ankrd40, Aph1b, Apold1, Appl2, Arfgef2, Arhgef12, Arhgef37, Arhgef40, Arl6, Arl6ip1, Armc9, Arsg, Atp2c1, Atp5mc1, Atp7a, Atrnl1,
AU015741, AU019157, AU021760, AW493563, AY074887, BB168181, Bbs1, Bbs4, BC027072, BC031781, Bcl2l2, BE949265, Bmp2, C130081A10Rik, C76533, C77406, C79250, Ca12, Ca14, Cabp4, Cacna2d4, Camk2d, Caskin1, Ccdc126, Ccdc141,
Ccdc74a, Cdc14a, Cdc37l1, Cdhr1, Cdkl3, Cdr2, Cep290, Cep83os, Cers4, Cers5, Chrd, Clcn3, Cldn1, Clic6, Cltb, Cnga1, Cngb1, Cnot6, Cntnap2, Cog7, Col4a4, Col8a1, Col9a3, Cplx4, Cpxm2,
Crb1, Crim1, Crx, Ctf1, Cyb5d2, D030036P13Rik, D3Ertd108e, D5Ertd163e, D5Ertd505e, Dixdc1, Dlg4, Dnajb14, Dnajc11, Dnajc16, Dnase2a, Dock7, Dusp4, E130002L11Rik, E130110O22Rik, E130308A19Rik, Rho, Elovl6, Elovl7, Emc8, Enpp2,
Entrep1, Eny2, Epb41l5, Ermn, Etfrf1, Ezr, Fads3, Faim, Fam13a, Fam193a, Fam199x, Fap, Fbn1, Fbxo27, Fbxo44, Fgd4, Flcn, Flvcr2, Fnbp1, Frem1, Frmd4b, Fscn2, Fzd4, Fzd8, Azin2,
Ganc, Gdpd5, Gm10010, Gm11681, Gm12500, Gm5817, Gm9983, Gnat1, Gnat2, Gnb1, Gnb5, Gngt1, Gpam, Gpr143, Gpr146, Grk1, Gsx2, Gtf2a1, Guca1a, Guca1b, Gulp1, Gzmm, H2ac25, H3c15, Hmgn1,
Hspa4l, Huwe1, Iftap, Igf1r, Il17rd, Il17re, Ildr2, Impdh1, Impg1, Inpp5k, Intu, Ipmk, Itgb8, Kcnb1, Kcnj13, Kcnj14, Kcnq4, Kcnv2, Kctd2, Kdsr, Klf12, Kras, Lca5, Nrl, Letm1,
Lgr4, Lhfpl2, Limch1, LOC100048701, LOC100503289, LOC100504828, Lrat, Lrit1, Lrit2, Lrp1, Lrp8, Lrrc52, Lyrm2, Malat1, Man1a2, Man2a2, Mapda, Mapre1, Meak7, Med8, Megf9, Met, Mettl16, Mfap3l, Mfsd2a,
Mkks, Mocs2, Mroh1, Mrpl58, Msi2, Mtmr10, Mtx3, Myl12b, Myrip, Naaladl2, Ncam2, Ncbp2, Ncoa1, Nhlh1, Nlk, Nos1, Nr2e1, Nr2e3, Ntn4, Nxnl1, Nxnl2, Oca2, Ociad2, Opn1mw, Opn1sw,
Osbp2, Osmr, Otud7b, Otx2, Otx2os1, Pabir1, Paip1, Pak5, Paqr9, Pard6b, Parm1, Pcmtd2, Pcnx1, Pdc, Pde12, Pde1c, Pde6a, Pde6b, Pde6c, Pde6g, Pde6h, Pdzd11, Pdzph1, Phactr2, Phlpp2,
Pigz, Pip4k2c, Pip5k1b, Pitpna, Pitpnm1, Pitpnm3, Pla2g5, Plce1, Plch1, Plekha7, Plxnb1, Polg2, Polr3e, Ppargc1a, Ppm1b, Prcd, Prdm16, Prdm16os, Prph2, Prss29, Prxl2a, Ptpra, Pura, Rab36, Rab3ip,
Rapgef3, Rbp3, Rcvrn, Rdh10, Rdh12, Rdh5, Rgr, Rgs9bp, Rhbdd2, Rhobtb2, Rhot1, Ric3, Rimklb, Rlbp1, Rmdn3, Rnf13, Rnf150, Rnf152, Sag, Rom1, Rorb, Rp1, Rp1l1, Rpe65, Rrh,
Rs1, Rtbdn, Rtn4rl1, Scube3, Sec22c, Selenoi, Sema3b, Sema3c, Serpina3i, Sh3rf1, Shisal1, Six3, Six3os1, Skida1, Slc16a1, Slc16a6, Slc16a8, Slc16a9, Slc19a1, Slc1a1, Slc20a2, Slc22a8, Slc24a1, Slc25a12, Slc26a7,
Slc35a5, Sat2, Slc38a3, Slc39a12, Slc4a5, Slc6a13, Slc6a20a, Slco1a4, Slco1c1, Smarcc1, Smim20, Smim7, Smpd1, Snrnp200, Sntb2, Sorbs3, Sostdc1, Sox5, Spon1, Spring1, St3gal6, Stard13, Stk39, Stox1, Stra6,
Strbp, Stx3, Stxbp4, Sulf1, Sult1c1, Syne2, Tafa3, Taok1, Tbc1d1, Tbc1d2, Tbcc, Thsd7a, Thsd7b, Timp3, Tlcd3b, Tlcd4, Tlcd5, Tma7, Tmem108, Tmem237, Tmem41b, Tmem72, Tmem98, Trhde, Trim17,
Trip4, Trpm3, Tshr, Tspan10, Tspan5, Ttr, Tulp1, Tyr, Ube2d-ps, Ubr3, Ufm1, Unc119, Urgcp, Usp30, Usp32, Vamp5, Vapa, Veph1, Vldlr, Vps37a, Wdr17, Wdr20, Wdr86, Wfikkn2, Wnk4,
Wwc1, Xpo1, Yipf5, Zc2hc1c, Zfp24, Zfp267, Zfp30, Zfp37, Zfp385a, Zfp385b, Zfp420, Zfp467, Zfp579, Zfp68, Zfp691, Zfp719, Zfp783, Zfp799, Zfp811, Zfp946, Zmym4, Zrsr2, Zwint

Gene list: retinal pigment epithelium
